MRPL50 (Saccharomyces cerevisiae): relations recorded in curated interaction databases

MRPL50 interacts with CCR4 (BioGRID) [PMID 29158339]; DNM1 (IntAct) [PMID 16554755]; MRPL1 (IntAct) [PMID 12392552]; MRPL10 (IntAct) [PMID 24675956]; MRPL13 (IntAct) [PMID 24675956]; MRPL15 (IntAct) [PMID 24675956]; MRPL16 (IntAct) [PMID 24675956]; MRPL17 (IntAct) [PMID 24675956]; MRPL20 (IntAct) [PMID 24675956]; MRPL22 (IntAct) [PMID 12392552, 24675956]; MRPL23 (IntAct) [PMID 24675956]; MRPL24 (IntAct/BioGRID) [PMID 16554755, 24675956]; MRPL27 (IntAct) [PMID 24675956]; MRPL28 (IntAct) [PMID 24675956]; MRPL3 (IntAct) [PMID 24675956]; MRPL32 (IntAct) [PMID 24675956]; MRPL33 (IntAct) [PMID 24675956]; MRPL35 (IntAct) [PMID 24675956]; MRPL36 (IntAct) [PMID 24675956]; MRPL38 (IntAct) [PMID 24675956]; MRPL39 (IntAct) [PMID 24675956]; MRPL4 (IntAct) [PMID 24675956]; MRPL40 (IntAct) [PMID 24675956]; MRPL49 (IntAct) [PMID 24675956]; MRPL51 (IntAct) [PMID 12392552, 24675956].
MRPL50 interacts with MRPL9 (IntAct) [PMID 24675956]; NAB2 (BioGRID) [PMID 19840948]; PPT1 (IntAct) [PMID 16554755]; SLF1 (BioGRID) [PMID 22271760]; SSA1 (IntAct) [PMID 19536198]; SSA2 (IntAct) [PMID 19536198]; UTP20 (IntAct) [PMID 16554755].
MRPL50 is in a complex with MRPL1 (IntAct) [PMID 14681455, 25609543, 28154081]; MRPL10 (IntAct) [PMID 14681455, 25609543, 28154081]; MRPL11 (IntAct) [PMID 14681455, 25609543, 28154081]; MRPL13 (IntAct) [PMID 14681455, 25609543, 28154081]; MRPL15 (IntAct) [PMID 14681455, 25609543, 28154081]; MRPL16 (IntAct) [PMID 14681455, 25609543, 28154081]; MRPL17 (IntAct) [PMID 14681455, 25609543, 28154081]; MRPL19 (IntAct) [PMID 14681455, 25609543, 28154081]; MRPL20 (IntAct) [PMID 14681455, 25609543, 28154081]; MRPL22 (IntAct) [PMID 14681455, 25609543, 28154081]; MRPL23 (IntAct) [PMID 14681455, 25609543, 28154081]; MRPL24 (IntAct) [PMID 14681455, 25609543, 28154081]; MRPL27 (IntAct) [PMID 14681455, 25609543, 28154081]; MRPL28 (IntAct) [PMID 14681455, 25609543, 28154081]; MRPL3 (IntAct) [PMID 14681455, 25609543, 28154081]; MRPL32 (IntAct) [PMID 14681455, 25609543, 28154081]; MRPL33 (IntAct) [PMID 14681455, 25609543, 28154081]; MRPL35 (IntAct) [PMID 14681455, 25609543, 28154081]; MRPL36 (IntAct) [PMID 14681455, 25609543, 28154081]; MRPL37 (IntAct) [PMID 14681455, 25609543, 28154081]; MRPL38 (IntAct) [PMID 14681455, 25609543, 28154081]; MRPL39 (IntAct) [PMID 14681455, 25609543, 28154081]; MRPL4 (IntAct) [PMID 14681455, 25609543, 28154081]; MRPL40 (IntAct) [PMID 14681455, 25609543, 28154081]; MRPL44 (IntAct) [PMID 14681455, 25609543, 28154081].
MRPL50 is in a complex with MRPL49 (IntAct) [PMID 14681455, 25609543, 28154081]; MRPL51 (IntAct) [PMID 14681455, 25609543, 28154081]; MRPL9 (IntAct) [PMID 14681455, 25609543, 28154081].